NEURODEVELOPMENTAL DISORDER WITH MICROCEPHALY AND MOVEMENT ABNORMALITIES
Rattus norvegicus, Rat Genome Database disease ontology annotations

This disease is an autosomal recessive disorder characterized by global developmental delay, impaired intellectual development with poor or absent speech, and delayed walking with an abnormal gait.

Identifier: DOID:9007570
Synonyms: NEDMIM
Parent terms: is a microcephaly; is a movement disease; is a Neurodevelopmental Disorders
Evidence codes: ISO sequence orthology

Genes annotated directly (1):
- Tti1 (TELO2 interacting protein 1): ISO from OMIM; ISO from ClinVar PMID:25741868
